Gastritis Atrophic
Homo sapiens, miEAA, MNDR precursor

microRNAs (12):
hsa-mir-1184-1 hsa-mir-124-2 hsa-mir-124-3 hsa-mir-151a hsa-mir-1972-1 hsa-mir-203a hsa-mir-371a hsa-mir-451a hsa-mir-486-1 hsa-mir-509-1 hsa-mir-663a hsa-mir-664a
